# MP_ABNORMAL_LIP_MORPHOLOGY

Organism: Mus musculus
Source: MSigDB 2026.2.Mm, Mammalian Phenotype Ontology

any structural anomaly of the fleshy margins of the mouth

Members (46):
- Abca12 (ATP-binding cassette, sub-family A member 12)
- Alx1 (ALX homeobox 1)
- Arl6 (ADP-ribosylation factor-like 6)
- Atmin (ATM interactor)
- Cdon (cell adhesion associated, oncogene regulated)
- Cplane1 (ciliogenesis and planar polarity effector 1)
- Cplane2 (ciliogenesis and planar polarity effector 2)
- Csgalnact1 (chondroitin sulfate N-acetylgalactosaminyltransferase 1)
- Disp1 (dispatched RND transporter family member 1)
- Dzip1l (DAZ interacting protein 1-like)
- Ednrb (endothelin receptor type B)
- Ermp1 (endoplasmic reticulum metallopeptidase 1)
- Esrp1 (epithelial splicing regulatory protein 1)
- Frem1 (Fras1 related extracellular matrix protein 1)
- Gldc (glycine decarboxylase)
- Gli3 (GLI-Kruppel family member GLI3)
- Hoxb1 (homeobox B1)
- Hoxb2 (homeobox B2)
- Hras (Hras proto-oncogene, GTPase)
- Kif7 (kinesin family member 7)
- Lrp6 (low density lipoprotein receptor-related protein 6)
- Mbd5 (methyl-CpG binding domain protein 5)
- Mks1 (MKS transition zone complex subunit 1)
- Myh10 (myosin, heavy polypeptide 10, non-muscle)
- Ndst1 (N-deacetylase/N-sulfotransferase (heparan glucosaminyl) 1)
- Pds5b (PDS5 cohesin associated factor B)
- Pgap2 (post-GPI attachment to proteins 2)
- Pibf1 (progesterone immunomodulatory binding factor 1)
- Pnpla1 (patatin-like phospholipase domain containing 1)
- Rad23b (RAD23 homolog B, nucleotide excision repair protein)
- Rpgrip1l (Rpgrip1-like)
- Rpl38 (ribosomal protein L38)
- Rspo2 (R-spondin 2)
- Satb2 (special AT-rich sequence binding protein 2)
- Sfn (stratifin)
- Sox11 (SRY (sex determining region Y)-box 11)
- Tbc1d32 (TBC1 domain family, member 32)
- Tbx10 (T-box 10)
- Tcof1 (treacle ribosome biogenesis factor 1)
- Tgif1 (TGFB-induced factor homeobox 1)
- Tmem107 (transmembrane protein 107)
- Wdr19 (WD repeat domain 19)
- Wnt5a (WNT family member 5A)
- Wnt9b (WNT family member 9B)
- Zdhhc2 (zinc finger, DHHC domain containing 2)
- Zeb1 (zinc finger E-box binding homeobox 1)

Exact source: MP:0003769
